Organism: Drosophila melanogaster
Source: FlyBase phenotype annotations (phenotypic class, or the anatomical structure affected)

Genes whose perturbation gives this phenotype (8):
- INPP5E (Inositol polyphosphate 5-phosphatase E): INPP5E<1> (adult stage) PMID:26723017; INPP5E<MI02221> (adult stage) PMID:26723017
- btv (beethoven): btv<1> PMID:29983040
- fd3F (forkhead domain 3F): fd3F<1> PMID:22698283
- iav (inactive): iav<3621> PMID:19666538
- Oseg4 (Outer segment 4): Oseg4<1> (adult stage) PMID:29983040
- pain (painless): pain<GAL4> PMID:19666538
- rempA (reduced mechanoreceptor potential A): rempA<1> PMID:29983040
- nan (nanchung): nan<36a> PMID:19279630; nan<36a> PMID:19666538

Phenotype: Johnston organ neuron
Scolopidial (mechanosensory) neuron of Johnston's organ (JO). Its axon innervates the ipsilateral antennal mechanosensory and motor center (AMMC). A small number of fibers also innervate the contralateral AMMC via the commissure of JON. Subset of JO neurons extend into the ventral region of the ventrolateral protocerebrum and posterior part of the subesophageal ganglion. They are cholinergic and a subset are glutamatergic (Ishikawa et al., 2017).
Identifier: FBbt:00100000
Synonyms: Johnston's organ neuron; JON
Parent terms: is a adult antennal sensory neuron; is a adult cholinergic neuron; is a adult chordotonal neuron
